NR4A2 (nuclear receptor subfamily 4 group A member 2)
Homo sapiens, ChEA3 tissue library, retina

Content: genes co-expressed with the factor in samples of this tissue

Co-expressed genes (300):
ITGAM, DAPP1, NCKAP1L, MUC4, MYO1F, VNN3P, ABCC13, GIMAP1, VNN2, TIGIT, LILRA5, REL, CDC20B, HYAL4, ZNF519, CHMP1B2P, VAV1, ABCC9, COG6, KCNJ6, PIK3C2G, OR7A17, PLEKHD1, RP11-574M7.1, RAET1M,
ACP3, RP11-504P24.3, CFAP92, RP11-809N15.3, CTSS, L2HGDH, MTATP6P31, CTB-167G5.6, CTC-258N23.3, SHISA9, ANKRD36BP2, S100A7A, OR2T7, AL023806.1, ADH4, GALR1, PDE11A, PARP15, ADGRE2, SLC16A7, TACR2, MTND2P13, LYPD4, AC009299.4, ZNF670-ZNF695,
HHLA2, MUC5AC, MTCO3P31, GAPT, PTAFR, EPB41L4A, FAM47E, RP11-512F24.1, FAM228B, CAPN13, MTRFR, RP11-147B8.4, DEFB108A, MTCO1P1, LINC00431, RP11-153M7.3, ATP5F1AP10, ANKRD18DP, WFDC11, POU2AF1, KCNA7, ZNF571, TRPV3, VTCN1, PTPRC,
LILRA2, KCNJ15, CFAP69, FAM106A, DNAH12, MX2, ALG11, NFX1, MYLK3, ZIK1P1, ZC3H11D, CHST6, TPM4P1, CORIN, SCIMP, LST1, LY9, TMC1, RPL23AP66, POTEB, ERVW-1, SCGB3A2, CYB5R4, ABHD12B, TMC2,
CLLU1, ZNF37A, CYSLTR1, APOL4, PDZD9, MPEG1, MTND5P11, CCDC144BP, CCDC122, ADGRG4, CMSS1, FUT2, TOGARAM2, LRTOMT, OR4C4P, CYP3A5, MTND1P7, STK3, ANKRD44, HSH2D, LINC02898, ZNF773, HERC2P8, RP11-157L3.11, ACKR2,
C12orf76, WDPCP, ANKRD20A4P, BTNL8, PRORY, POTEM, GRIN2B, OR7A5, CATSPERG, TPH2, HERC2P5, SPTLC3, MS4A15, KIR3DL2, CACNB4, XAF1, SPATA31D1, GBP4, CFAP54, SLC9A4, PLA2G2F, TMEM212, SPINK1, HELB, FBXL2,
SLC19A3, CALB1, CCDC144A, PGM5P2, EFHC1, ELAPOR1, GOLGA2P11, MUC3A, SHC4, WFDC8, TMEM182, HAVCR2, PMM2, FCER1G, CD300E, VPS13B, MUC16, CALHM5, LIMS3, MGAT4C, PADI4, FAR2P1, MYORG, OR11A1, RP11-346I3.2,
PRLHR, SPATA17, MTCYBP23, RPS6KA5, DNAAF1, TRIM64B, C5AR1, CD180, KCNMB1, GOLGA6L6, RP11-188P8.3, MLIP, GRAMD4P3, RP11-159F24.2, ORC4, LPAR4, GNRHR2, SLC14A2, HNRNPA1P54, SLC11A1, GTF2IP12, SPC25, GSTM2, REXO1L1P, AP4S1,
ZNF793, FPGT-TNNI3K, INKA2, RP11-231P20.2, TMPRSS2, MTND5P12, FBXO15, MUC6, HNRNPA3P5, ASB3, FOXL2NB, ALPK1, MTND5P29, MACC1, CDK4P1, WTIP, PRRG3, IGFL2, HMGB1P4, WASF1P1, ANKRD20A19P, RGS13, CCL22, KLF8, RP11-551L14.4,
CYP4B1, TNN, RP11-93M12.1, PNLIPRP1, PAEP, INSL6, ZNF445, BX004987.1, ZSCAN30, ZNF675, SIGLEC10, UPK1A, RP11-12A20.7, SLC3A1, SDR42E1, RP11-629F19.1, KIF6, DNAH3, TMPRSS11B, DAO, DMP1, CFP, SIDT1, CAPN8, USP17L11,
ZBP1, ACSM2B, AC073072.6, RP11-74M13.4, MYOM3, CACNA1A, INTU, CCDC125, ADAMTS4, ACSM2A, KLRD1, CDNF, DYNAP, CDHR3, ERICH3, GAB3, FCRL5, SCIN, STK33, C16orf54, GSTO2, GCM1, ODF2L, MPV17L, RP11-452D2.2,
FBXO40, SUCLG2P4, CTBP2P1, FAM169BP, CD74, MTND5P33, MS4A6A, CCDC169, TRAPPC3L, RP11-1217F2.17, ZSCAN5A, PLCXD3, SYTL1, LCLAT1, C10orf53, RP11-24M17.5, B4GALNT2, MTO1, CTXND1, SLA, SIGLEC8, R3HDM2P2, HHLA1, OPHN1, HLA-L
